Disease: gonadal dysgenesis
Species: Rattus norvegicus
Database: Rat Genome Database disease ontology annotations
Description: A disorder of sexual development that is characterized by a progressive loss of germ cells on the developing gonads of an embryo.
Identifier: DOID:14447
Synonyms: gonadal agenesis; gonadal dysgenesis syndrome
Parent terms: is a disorder of sexual development; is a hypogonadism
Child terms with annotated genes: Perrault syndrome (11); dilated cardiomyopathy-hypergonadotropic hypogonadism syndrome (1); 46,XX sex reversal (6); 46,XY complete gonadal dysgenesis (20); mixed gonadal dysgenesis (1); 46 XX gonadal dysgenesis (23); Turner syndrome (9); Sexual Infantilism (1)
Evidence codes: IMP mutant phenotype; ISO sequence orthology

Genes annotated directly (12):
- Ar (androgen receptor): ISO from ClinVar PMID:25741868
- Fmr1 (fragile X messenger ribonucleoprotein 1): ISO from CTD PMID:22043169
- Sos1 (SOS Ras/Rac guanine nucleotide exchange factor 1): ISO from ClinVar PMID:25741868
- Map3k1 (mitogen-activated protein kinase kinase kinase 1): ISO from ClinVar PMID:25741868
- Tspyl1 (TSPY-like 1): ISO PMID:15273283
- Sox9 (SRY-box transcription factor 9): ISO from ClinVar PMID:25741868
- Nr5a1 (nuclear receptor subfamily 5, group A, member 1): ISO from ClinVar PMID:25741868 | treatment, IMP PMID:16467257
- Fshr (follicle stimulating hormone receptor): ISO from ClinVar PMID:10022448
- Cyp11a1 (cytochrome P450, family 11, subfamily a, polypeptide 1): ISO from ClinVar
- Dmrt2 (doublesex and mab-3 related transcription factor 2): ISO from ClinVar PMID:25741868
- Pten (phosphatase and tensin homolog): ISO from ClinVar PMID:25741868
- Otx2 (orthodenticle homeobox 2): ISO from ClinVar PMID:22715480

Shown not to apply (1):
- Cbx2 (chromobox 2)

Further genes annotated to more specific terms (52):
Akr1c2, Bmp15, Bnc1, Cat, Cbx2, Chd7, Clpp, Cyp19a1, Dap3, Dhh, Dhx37, Dmrt1, Eral1, Esr2, Fancl, Fbn1, Gata4, Gh1, Gpn2, Hars2, Hrob, Hsd17b4, Igf1, Igfbp3, Lars2,
Lmna, Mcm9, Mrpl49, Mrps22, Nos2, Nr0b1, Nr2f2, Nrxn1, Nup107, Ppp2r3c, Psmc3ip, Ptch1, Rspo1, Scn2a, Slc35a2, Sod1, Sod2, Sohlh1, Spidr, Sry, Stat1, Twnk, Vdr, Wnt4, Wt1,
Zfpm2, Zswim7
